Organism: Aspergillus nidulans FGSC A4
Source: Gene Ontology annotations
Aspect: cellular component
Evidence codes: IBA biological aspect of ancestor

Genes annotated directly (1):
- ANIA_02215 (GRAM and VASt domain-containing protein): is active in, IBA

GO term: endoplasmic reticulum-plasma membrane contact site
A contact site between the endoplasmic reticulum membrane and the plasma membrane, structured by bridging complexes.
Identifier: GO:0140268
Synonyms: endoplasmic reticulum-plasma membrane contact junction; EPCS; ER-plasma membrane contact site; ER-PM contact site
Parent terms: is a organelle membrane contact site
